Jensen TISSUES
Organism: Homo sapiens
Source: Enrichr
Each entry lists genes or proteins expressed in a tissue or cell type.

CENPV, EIF5, CMTM4, HEPACAM, LY6G6D, MIR429, CKLF (RCC_786-O_cell)
GAL, UQCRC2, ATP5F1C, PPA1, INS (RINm5F_cell)
PCM1, SERP2, ACAP2, SUGCT, ANKRD46, MXD3, TRIM44, ANK2 (RK-13_cell)
SFMBT2, GPR61, HOXC12, LHX9, ABCE1 (RL_cell)
ADAMTS3, ERVFRD-1, ERV3-1, ERVV-2, TUBB4B (RL95-2_cell)
GJC1, PTH, GJA1, BGLAP, PTH1R (ROS_cell)
ZNF287, PVRIG, ZNF649, PIMREG, DEPTOR (RPMI-8226_cell)
UPK1B, UPK2, NF2, TEX19, ELAVL3, TP53, THAP2 (RT-4_cell)
RAB3C, LINS1, RAB3B, GDI2, EPB41L2, NRG2 (RT4-D6P2T_cell)
REG1A, NPS, NDUFB9, SH3BP2, MB, NPFF, PLA2G5, SPATA32 (Radula)
CSF1R, MYO16, FES, SRC, FOS, DCTN1, HRAS, TFPI (Rat-2_cell)
PCGEM1, CNNM2, CCDC68, FBF1, INMT, RHNO1, FGD1, CSMD1 (Regio_orbitalis)
STK16, IKZF2, IZUMO1R, FOXP2, LRRC32 (Regulatory_T-lymphocyte)
STK10, SERPINC1, ALB, F2, REN, AAAS (Renal_vein)
SELENOK, FASTK, BSX, GALNT1, CSN1S1, CSN3, CSN2, EFL1 (Rennet)
NAT9, GRPEL1, CLPB, HTRA1, HSPD1, AAMP, STX10, PRSS55 (Reticulate_body)
TGFB2, RASAL1, MYOC, GLYR1, OPTN (Reticulum_trabeculare)
ANAPC16, CMC4, CCDC136, FBXL6, PHYHIP, MIR124-1HG (Retinal_cone)
SUCNR1, CASP3, SPIN2A, POU4F3, HSA-MIR-187-3P, OPTN (Retinal_ganglion_cell_line)
LENEP, TJP1, OCLN, OR2W3, EMP2, VEGFA, RLBP1 (Retinal_pigment_epithelium_cell_line)
DHX30, CRB2, CRB1, SIX6, SAPCD2, ROM1, ONECUT2 (Retinal_stem_cell)
CHCHD6, HINT2, PRPF3, CASP3, SPICE1, TNF, MT-TH, RFFL (Rhizome)
PRB1, RALA, PVR, TET1, DISP1, IVL, C10orf90, PAAF1 (Right_atrium)
TRMT112, TANC2, COPRS, HAL, NRBF2, TNFRSF10B, VAX1 (Root_apex)
CERS4, SACM1L, ACTBL2, ARL2, RCC2, RBMS2 (Root_cap)
TRIM72, RAD21, PTCHD3, TNFRSF10B, ATN1 (Root_pericycle)
ARF5, IRX2-DT, PRMT5, KLHL2, ITPA, ASL (Root_quiescent_center)
ABCC5, NR0B2, CYLC1, HMGA1, CEP131 (Rovs)
GYPB, DNAJB7, CFAP298, HSA-MIR-504-5P, LSS (SAS_cell)
STAT5B, PIM2, EPOR, STAT5A, JAK2 (SET-2_cell)
MYCN, CUL7, ACY3, CHAC1, NUMBL, CDC42BPA, IGF1R (SH-EP_cell)
PCDHGA11, WEE1, LATS1, EMP3, LAMC2 (SHG-44_cell)
HSA-MIR-520F-3P, ZBTB48, CNTN6, NFIC, ACY3, TNIP1, CD248 (SK-N-AS_cell)
PHOX2A, POLDIP3, LRRN3, HSA-MIR-659-3P, NGB (SK-N-BE(2)_cell)
DYRK2, PEG13, NFIC, CHD5, TNIP1, RAD23A, MED27 (SK-N-DZ_cell)
THEMIS2, SUCO, IKBKG, SULF1, PHLDA2, C12orf75 (SKOV-3_cell)
MEX3A, KLHL9, GADL1, CTNNA1, MEX3D (SNU-16_cell)
CCNI, WNT5B, LRP6, WNT8B, WNT7B (SNU-449_cell)
IRX3, IRX1, IRX6, IRX5, ARID5B, CCN6 (SUM-149_cell)
HSA-MIR-338-3P, TRMT9B, IER5L, TMEM8B, LONRF1, QTGAL (SW-620_cell)
